Organism: Homo sapiens
Source: Rat Genome Database disease ontology annotations
Evidence codes: IEP expression pattern

Genes annotated directly (1):
- IL1RN (interleukin 1 receptor antagonist): IEP PMID:20508732

Disease: Meibomian Gland Dysfunction
A chronic dysfunction of MEIBOMIAN GLANDS characterized by altered tear film stability and function due to a decrease or alteration in lipid quality/content in meibum. It is often associated with evaporative-type DRY EYE SYNDROME. (MESH)
Identifier: DOID:9001462
Synonyms: MGD; MG dysfunction; posterior blepharitis
Parent terms: is a blepharitis
